GO term: RNA polymerase III complex
Species: Rattus norvegicus
Database: Gene Ontology annotations
Description: RNA polymerase III, one of three nuclear DNA-directed RNA polymerases found in all eukaryotes, is a multisubunit complex; typically it produces 5S rRNA, tRNAs and some of the small nuclear RNAs. Two large subunits comprise the most conserved portion including the catalytic site and share similarity with other eukaryotic and bacterial multisubunit RNA polymerases. The remainder of the complex is composed of smaller subunits (generally ten or more), some of which are also found in RNA polymerase I and others of which are also found in RNA polymerases I and II. Although the core is competent to mediate ribonucleic acid synthesis, it requires additional factors to select the appropriate template.
Identifier: GO:0005666
Synonyms: DNA-directed RNA polymerase III complex
Parent terms: is a DNA-directed RNA polymerase complex; is a nuclear protein-containing complex
Aspect: cellular component
Evidence codes: IBA biological aspect of ancestor; IEA electronic annotation; ISO sequence orthology; TAS traceable author statement

Genes annotated directly (8):
- Polr3k (RNA polymerase III subunit K): part of, IEA; ISO
- Polr2sl1 (RNA polymerase II, I and III subunit like 1): part of, IBA
- Polr2l (RNA polymerase II, I and III subunit L): part of, IBA; ISO
- Polr1d (RNA polymerase I and III subunit D): part of, ISO; IEA
- Polr2f (RNA polymerase II, I and III subunit F): part of, TAS PMID:10393248; IBA; IEA; ISO
- Polr3g (RNA polymerase III subunit G): part of, IBA; ISO
- Polr3a (RNA polymerase III subunit A): part of, IBA; ISO
- Polr3h (RNA polymerase III subunit H): part of, IEA; ISO

Genes annotated directly: part of, IEA; IBA; ISO (4):
- Polr3f (RNA polymerase III subunit F)
- Polr3c (RNA polymerase III subunit C)
- Polr3d (RNA polymerase III subunit D)
- Crcp (CGRP receptor component)

Genes annotated directly: part of, IBA; IEA; ISO (4):
LOC120098305, Polr2e, Polr2h, Polr3e

Genes annotated directly: part of, ISO (4):
- Polr3gl (RNA polymerase III subunit GL)
- Polr1c (RNA polymerase I and III subunit C)
- Polr3b (RNA polymerase III subunit B)
- Polr2k (RNA polymerase II, I and III subunit K)
